Set: PMC6547541-13059 2019 1713 MOESM2 ESM.xlsx-Eig DN-Unnamed 57
Species: Homo sapiens
Database: Enrichr library Rummagene signatures
Study: PMC6547541
Set type: gene sets mined from supplementary tables of open-access papers
Resource: https://rummagene.com/

Labelled down (49):
NEDD4L, OTUD7B, PAQR7, PDP1, PLA2G10, PLA2G1B, POLR2H, POU2AF1, PPARD, PPRC1, PROX1, PSMB10, RAF1, RHOU, RIPK3, RPS6KB2, RTN4R, SAMHD1, SEMA4G, SERPINA3, SGK1, SLC19A1, SMAD1, SMPDL3B, SP100,
SPRY1, TBC1D16, TC2N, TCF3, TGIF2, TMEM102, TNFRSF10A, TNFRSF10B, TNFRSF10C, TNFRSF10D, TP53I11, TPBG, TPD52L1, TRAF4, TSKU, TST, UBA7, UGT1A6, VTN, WWC1, YAP1, ZBTB16, ZFHX3, ZFP36L1
